# genetic pathway variant

Organism: Caenorhabditis elegans
Source: WormEnrichr library Phenotype AutoRIF Predicted zscore
Set type: genes predicted for the term from their co-expression with genes already linked to it

Genes (200):
adm-2, aex-3, afd-1, ama-1, apa-2, arrd-28, atg-2, baz-2, bet-1, bltp-2, bug-1, C06B8.7, C52B9.8, cam-1, camt-1, cbp-1, cdh-1, cdh-3, cdh-4, ced-1, ced-5, chd-3, chd-7, che-3, cla-1,
cls-3, cmtr-1, cnt-2, daf-1, daf-2, daf-4, daf-8, ddr-2, dep-1, depd-5, din-1, dip-2, dpy-21, dpy-22, dpy-27, dys-1, ebax-1, egl-10, egl-27, egl-8, epc-1, epg-5, F10G7.10, F11A6.3, F26F12.3,
F28C1.3, F33G12.6, F39C12.1, F46H5.4, F53A2.9, F54B3.1, F55F10.1, fln-2, fmi-1, fnip-2, frl-1, frm-1, frm-7, gap-1, gck-4, gei-8, gon-2, grk-1, hda-4, hecd-1, hgap-2, hmr-1, htt-1, ipla-2, jac-1,
K09F5.6, K09F6.10, K10C3.4, klc-2, kpc-1, let-363, let-526, let-765, lgl-1, lin-17, lin-59, lpd-3, lrk-1, lrp-2, lst-6, M02E1.1, M03C11.3, madd-2, magi-1, max-1, mig-38, miz-1, mml-1, mnk-1, mpz-1,
mrck-1, mtm-3, mtm-5, myrf-2, nca-2, ncl-1, ncx-3, nhl-3, nhr-4, nhr-88, nlr-1, nrx-1, nsy-1, nurf-1, ogt-1, olrn-1, pac-1, pek-1, pezo-1, phkb-1, piki-1, plc-1, plx-1, plx-2, pqn-41,
pqn-80, pqn-87, pry-1, ptp-1, ptp-3, R04E5.8, rbc-1, rbc-2, rbr-2, rhgf-3, rig-1, rig-4, rpi-2, rpm-1, rpms-1, sax-2, sax-3, sax-7, scpr-1, sdc-3, sea-2, sel-2, set-16, slo-1, sma-1,
sma-9, smk-1, snrp-200, snx-27, spc-1, ssl-1, sup-37, syd-2, T24B8.7, T28F3.5, ten-1, tftc-1, toca-1, tol-1, trpp-9, trr-1, tub-2, twk-2, ubr-4, ubr-5, unc-13, unc-16, unc-2, unc-26, unc-31,
unc-33, unc-34, unc-40, unc-44, unc-68, unc-70, unc-73, unc-79, vab-1, vab-10, vps-13D, vps-50, W07E11.1, wdfy-3, wnk-1, Y32H12A.8, Y39G10AR.11, Y43F8C.3, Y50D7A.8, Y57G11C.18, Y60A3A.11, Y64G10A.7, Y79H2A.3, zfp-1, zoo-1
